Organism: Homo sapiens
Source: Comparative Toxicogenomics Database

Marker or mechanism genes (16):
- TNFRSF10A (TNF receptor superfamily member 10a): PMID 19652058
- MTHFR (methylenetetrahydrofolate reductase): PMID 19391036
- IFNA2 (interferon alpha 2): PMID 1670585
- CSF3 (colony stimulating factor 3): PMID 11712802, 12085204, 12884814, 12926135, 15585077
- JAGN1 (jagunal vesicle mediated transporter 1): PMID 25129144, 25129145
- IL1B (interleukin 1 beta): PMID 1884014
- FCGR2B (Fc gamma receptor IIb): PMID 10848805
- ABCB1 (ATP binding cassette subfamily B member 1): PMID 16950614, 25007187
- HOXD13 (homeobox D13): PMID 27725143
- ELANE (elastase, neutrophil expressed): PMID 17436313
- TPMT (thiopurine S-methyltransferase): PMID 18662289
- NUP98 (nucleoporin 98 and 96 precursor): PMID 27725143
- UGT1A1 (UDP glucuronosyltransferase family 1 member A1): PMID 17549067
- DPYD (dihydropyrimidine dehydrogenase): PMID 12562666
- RPS14 (ribosomal protein S14): PMID 27725143
- SMARCD2 (SWI/SNF related BAF chromatin remodeling complex subunit D2): PMID 28369036

Therapeutic target genes (2):
- CSF2 (colony stimulating factor 2): PMID 11264156, 7875148
- CSF3 (colony stimulating factor 3): PMID 11712802, 12085204, 12884814, 12926135, 15585077

Disease: Neutropenia
Identifier: MESH:D009503
